MP_ABNORMAL_INFLAMMATORY_RESPONSE
Mus musculus, MSigDB 2026.2.Mm, Mammalian Phenotype Ontology

aberrant reaction of the microcirculation characterized by movement of fluid and leukocytes from the blood into extravascular tissues

Exact source: MP:0001845

Members (1325):
Vamp8, Ccrl2, Tbxa2r, Polg, Ctss, Ppp1r13l, Il13ra2, Atf2, Il23a, Ano5, Lyz2, Il1rl2, Il36rn, Tk1, Slc12a1, Ncapd2, Itgam, Il22, Il1rn, Gpr101, Ackr3, Adam8, Myh4, Irf1, Abcg2,
Pglyrp1, Mrgprb2, Retnla, Clpp, Vsig4, Fgr, Rbpj, Sycn, Il1r2, Tinf2, Mtus1, C1qtnf6, Hck, Cyld, Neil1, Ank, Il34, Scd1, Crocc, Akr1b8, Ncoa3, Apoa4, Celsr1, Apex1, Il12b,
Prph2, Birc3, Atp7a, Tigar, Icam1, Clec12a, Epyc, Btk, Arhgap17, Idua, Rad23b, Irak4, Smad3, Rhoh, Traj18, Aprt, Plau, Rhbdd1, Litaf, Lacc1, Brca1, Il19, Dsg4, Slc25a17, Nfkb1,
Proc, Itgb2, Casp3, Sting1, Zranb1, Trim58, Ccr5, Cstb, Lcn10, Nme5, Rag1, C9orf72, Cd4, Esr1, Cxcl10, Ltbp4, Arid5b, Gfus, Oma1, Cd74, Slc7a9, Slc24a3, Ptges, Efs, Pla2g4a,
Mep1b, Esr2, Nmi, Plcg2, Usp38, Pkp3, Tnfrsf4, Entpd5, Il6, Rapgef3, Ikzf1, Alox5ap, Terf2ip, Tgif1, Yipf6, Rel, Stat3, Tnfrsf9, Nfkbid, Ctsl, Ppia, Acox2, Dsg2, Irak2, Acss2,
Nox4, Alox15, Serpine1, Cd72, Bcl2l11, N4bp1, Misp, Thbd, Bloc1s6, Slc37a4, 5730403I07Rik, Nlrp10, Ctse, Prdx3, Gkn2, Mtss1, Syvn1, Tert, Pip, Adamtsl2, Tcf7l2, Fbxo11, Ptx3, Mir497, Inhbb,
Pla2g10, Ssbp2, Ren1, Habp2, Ltbp3, Slpi, Cel, Ctrb1, Lrba, Pdcd1, Orm2, Lrig2, Nbeal2, Amfr, Il27ra, Mug1, St6galnac1, Cfb, Trpv5, Tom1l2, Alox8, Csf2ra, Pax7, Jmjd8, Ormdl3,
Maf, Sigirr, Cd14, Spag11a, Upk1a, Ash1l, Csgalnact1, Dpcd, Men1, Kcna1, Nr1h3, Tax1bp1, Stat4, Lgals3bp, Dysf, C3, Trp63, Plat, Slc2a6, Hgsnat, Rigi, Nlrp6, Stk36, Tnfaip8l1, Slc9a2,
Cckbr, Sptbn4, Il13, Lep, Ptgir, Mavs, Cpn1, Lrp6, Fyn, Ptgdr, Nfkbiz, Ctsb, Ptgds, Ttc7, Scgn, Bag4, Col3a1, Tlr9, Krt8, Ackr2, Epcam, Pgrmc1, Slc39a5, Tnfrsf14, Cd163,
Adora2b, Tslp, Crim1, Nphp3, Cd209b, Lgals2, Ccr6, Dsc1, Vipr2, Prkdc, Gnas, Spns2, F2r, Trpm4, Slc2a9, Cd109, Trafd1, Slc44a4, Adm2, Ten1, Mdk, Fen1, Rcan1, Muc2, Eya4,
Il22ra2, Irak3, Pkn1, Cys1, Cyp19a1, Stat1, Cd40, Ly96, Il10, Prelp, Tiparp, Bcas1, Ostm1, Lrrc25, Vps13b, Myo1d, Vsir, Scara5, Mapkapk2, Col13a1, Mfsd2b, Pex1, Fan1, Syt7, Mme,
Clu, Ptprc, Il10ra, Tomm5, Tpsg1, Ptges2, Psmb10, Chchd10, Loxl2, Adamts5, Sirt3, Itgb6, Leprot, Tnfsf4, Ptgs2, Scn9a, Mtap, Hoxa5, Hexb, Tpx2, Stim1, Gpr34, Socs3, Cybb, Nrip1,
Il23r, Pilra, Xdh, Cbfa2t2, Ppm1a, Rnf20, Fcer2a, Dst, Nectin4, Metrnl, Sftpc, Foxf1, Arel1, Hsd17b13, Acbd5, Vdr, Elane, Eef1a2, Papss2, Gm16685, Bid, Sirt1, Btnl2, Matn3, Pias1,
Bmal1, Cdh17, Dcn, Cbs, Phex, Flvcr2, Mir139, Ntan1, Card11, Sart1, Crlf2, Trem2, Atp5if1, Ifih1, Tvp23b, Stxbp2, Sumf1, Npc1, Mus81, Rpl38, Mpzl3, Ifi204, Il17rb, Mmp2, Abcc4,
Aimp1, Gpx7, Il31ra, Tnfsf13, Tacr1, Map3k8, Ptger1, Procr, Prg2, Sox2, Rbl1, Slc26a1, Il17re, Casp12, Ccr2, Col4a4, Sox17, Gpsm3, Man2a1, Il36g, Trpv1, Pex7, Il17rc, Postn, Prox1,
C9, Prkcd, A4gnt, Tbx21, Ak7, Errfi1, Loricrin, Plin2, Cytl1, Dusp1, Ppt1, Alox5, Mark2, Lamc2, Nlrp1a, Cd2ap, Ro60, Spdef, Clec4e, Ndrg2, Plgrkt, Anxa7, Laptm5, Map3k14, Fdxr,
Apol6, Kprp, mt-Co1, Dusp11, Dtx1, Ncf2, Tnfrsf1a, Ptprn, Relb, Dnase1, Ccdc92, Cdkn1a, Muc5b, Ltc4s, Mmut, Mgat5, Hrh1, F11r, Ncf1, Magi2, B4galt1, Jak1, S100a9, Aqp3, Apba3,
Sctr, H2-D1, Sftpa1, Tg, Ikbkg, Was, Fhip2b, Smcr8, Elf4, Tdrd7, Gadd45b, Ciita, Lamb2, Mmp9, Il4ra, Rasgrp4, Ticam1, Mir216b, Krt76, Hrh4, Cd83, Nos3, Pycard, Tnip1, Foxn1,
Cxcr3, Naxd, Rassf5, Fcgr2b, Lyn, Mir217, Adtrp, 1700016L21Rik, Gcnt3, Smpdl3b, Ripk1, Trpa1, Gdnf, Ank1, Fgl2, Abcb4, Uox, Tnfrsf1b, Tnfsf10, Jam3, Kcnj8, Tnfaip8, Cd69, Tmem258, Edil3,
Xcl1, Diaph1, Top3b, Mgat2, Brcc3, Kera, Il1rl1, Rnase4, Il12rb2, Itgb3, Slc26a4, Abcg1, Gpx8, Eif2ak2, Itgb7, Col1a1, Rasa1, Kcne2, Abcc1, Sgk3, Hr, Ccl4, Il6ra, Pparg, Rorc,
Ptgdr2, Gadd45g, Fign, Fos, Col11a1, Treml1, Epha1, Als2, Aif1, Smtn, Ctnnb1, Ccr4, Ikzf3, Ube2n, Il4, Tnfsf15, F2rl1, Lmna, Lat2, Cmtm4, Serpina3c, Gna11, Tnfaip3, Cx3cl1, Ptpn22,
Gstz1, Il2rb, Pgr, Serpina6, Jak3, Bdkrb1, Milr1, Adora3, Clec5a, Sell, Cfp, Notum, Camp, Cebpd, Eaf2, Cers6, Tgm2, Exph5, Inha, Tbxas1, Bcl2a1a, Ggt5, Blk, Gpr15, Tyrobp,
C1qtnf3, Il18, Kit, Slc2a4, Prxl2a, Adm, Il2, Muc4, Trp53inp1, Cd226, Foxo3, Adam7, Lrp3, Runx3, Ccl1, Galt, Hmgxb4, Sele, Nudt7, Col4a1, Rgs13, Pik3c2a, Nek7, Mir10b, Ccl2,
Apoe, Hydin, Naglu, Dusp10, Sugct, Nfkbib, Cd200, Bcl2l14, Nfkbia, Trip10, Jund, Cd151, Mecom, Aoc3, Yap1, Runx1, Trim31, Tradd, Tlr7, Myh9, Slc3a1, Rnf128, Rc3h1, Syk, Gja1,
Zfp950, St6gal1, Col4a3, Dnajc3, Wrn, Fbxl4, Traf4, Col9a1, Mst1r, Pcsk1, Sgcb, Dusp2, Ptger3, Fcer1g, Cd276, Bmp8a, Parp1, Hpgds, Msh2, Clec4g, Pla2g2d, Ldlr, Fgl1, Fto, Tet2,
Sod3, Psap, Pglyrp2, Vwf, Trex1, Bpi, Fkbp11, Tmem79, Cacna1c, Pdcd1lg2, Timd2, Cuzd1, Prnp, Mocos, Vip, Zmynd10, Tbc1d23, Mfge8, Ace2, Sstr4, Mir155, Adar, Oca2, Aldob, Hnf1b,
Riox2, Sharpin, Sh3yl1, Clec4a2, Dnaaf5, Mta2, Traf3ip2, Ermp1, Mc3r, Trpv3, 9030622O22Rik, Bmi1, Ccl3, Defb3, Pacsin3, Tbx1, Coro1a, Pfdn1, Elovl3, Sgca, Mrs2, Hmgcr, Sh3pxd2b, Ccl17, Tusc2,
Ksr1, Unc93b1, Ppard, Uvrag, Usp25, Entpd8, Il9, Trim8, Nedd4l, Map3k1, Sall4, Gcnt1, Cish, Trpm7, Gnptab, Pla2g5, Gsdma3, Lta, Inpp5d, Tlr8, Lilrb4a, Zap70, Ccl21a, Large1, Zfp14,
Wwtr1, Src, Ulk4, F2, B3gnt6, Insr, Lama2, Mir140, Mst1, Cyp2c70, Enpp3, Otc, Il17f, Ctrc, Panx3, Pstpip2, Kif12, Gpr132, Anxa1, Pdx1, Rpl22, Serpinc1, Wdr1, Cr1l, Slc30a4,
Ffar2, Lipa, E2f4, Gpa33, Stat6, Prss3b, Chd2, Golm1, Aqp12, Pecam1, Ifnb1, Ltb4r1, Uaca, Lpar2, Bcl6, Pkhd1, Ube3b, Ces2a, Il25, Rnf43, Peli1, Nfil3, Trp53, Nckap1l, Slc22a4,
Foxp3, Anxa5, Cfhr1, Mxra8, Msmp, Htr3a, Gad2, Zdhhc2, Card14, Ahr, Gfi1, Mlkl, Muc13, Galc, Lgals3, Mmp10, Rgs3, Atg16l1, Tlr5, Id3, Ltb, Elac2, Rragc, Syne1, Gast,
Adam29, Clec4d, Gne, Mir146, Stat5b, Gpr31b, Nr4a1, Serpinb1a, Isl1, Pglyrp4, Stip1, Snai2, Ampd3, Ifngr2, Malat1, Hoxa11os, Adamts18, Fah, Selp, Ccpg1, Nlrc3, Prf1, Grem2, Slc33a1, Eps15,
Tmem106a, Col17a1, Asah1, Lypd8, Mmp25, Btbd8, Slc12a2, Comp, Ptafr, F3, Pla2r1, Nid2, Cxcl5, Wfdc2, Neil2, Prap1, Elp1, Gata5, Prkag2, Klf15, Yod1, Ins2, Naaa, Ighg2c, Cyth2,
Cd96, Klhdc10, Ifi35, Tnfsf14, Trp73, Mir21a, Mat1a, Npy1r, Abca1, Irf2, H2-DMa, Hspb1, Sod1, Fermt1, Pgf, Pla2g4e, Rag2, Marchf2, Pgm3, Il2rg, Rock1, Hnrnpd, Pja2, Ednrb, Ndfip1,
Pygl, Gnai2, Ikzf4, Dkc1, Sec16a, Ptk2b, Kitl, Cap2, Fem1a, Pla1a, Sphk1, Mertk, Prkcg, Cd274, Csf2, Ddit3, Cox4i2, Agr2, Zfp871, Pip4k2c, Mitf, Bmp5, Cpb2, Cyba, Tnfrsf13b,
Tmem178, Nisch, Nlrp12, Trpm2, Timp3, Slc9a8, Adamdec1, Ifng, Il33, Mir122, Gpr108, Tsc22d3, Glmp, Clic4, Rab26, Mmp7, Umod, Il1r1, Raph1, Fxn, Pzp, Gucy1b1, Zc3h12a, Casr, Icos,
Arl4d, Arl3, Kif1c, Cd207, Krt18, Sh2d1a, Camk2g, Wfdc15a, Rab44, Ptgs1, Cd1d1, Fasl, Wdr41, C5ar2, Pkd1, Egr1, Gimap5, Rgs16, Hpse, Prss34, Tmem241, Marco, Gab2, Mbtps1, Sec23b,
Ecm1, Spp1, Cabin1, Tns1, Mmp19, Mmp3, Ms4a6d, Dspp, Lat, Ereg, Cby1, Ripk3, Cox14, Lgr4, Notch1, Phyh, Grk6, Gprc5a, Pls1, S1pr3, Cd33, Cd209a, Il2ra, C1galt1, Tarm1,
Cpa1, Slc9a4, Tnf, Cfh, Fes, Tlr3, Tbk1, Ltb4r2, Cd81, Mir511, Nfkb2, Nrtn, Pglyrp3, Nlrx1, Wt1, Casp4, Prmt3, Clec10a, Rsph9, Bin3, Fgfr2, Enpp1, Sik2, Scd2, Rnf186,
Il1b, Ighm, Mmp14, Sytl1, Clec2h, Mgat5b, Cd59a, Ptpn2, Arhgdia, Ackr1, Plg, Spta1, Mir223, Fam3d, C3ar1, Cpa3, Ccr1, Ikbke, Cmklr1, Lum, Pot1a, Mefv, Slc37a2, Bbs12, Il17ra,
Lta4h, 1600014C10Rik, Sash3, Nod2, Adam17, C1qa, Tff3, Pip5k1b, Alms1, Crh, Akr1c21, Lrrk2, Fcgr1, Akip1, Phf11d, Il20, Sirt7, Tgfa, Ppm1d, Usp18, Acox1, Rora, Psip1, Ctla4, Tyk2,
Pik3cd, Fas, Abcb1a, Socs1, Creb3l3, Ppargc1a, Sirt6, Eda, Hivep2, Cav1, Gpr35, Sdc1, Gpr15lg, Hspa12a, Faim, Plpp6, Wipf1, Ern2, Mfsd8, Il20rb, Ifit1, Fut7, Olfm4, Sptb, Car2,
Inava, Thbs1, Blmh, Nfe2l2, Krt2, Npas3, Klk6, Clec7a, Cxcl9, Ace, Havcr1, Bsg, Nlrp3, Mep1a, U90926, Cd38, Foxa2, Zdhhc11, Gnb1l, Tnfaip6, Anxa11, Dgkz, Ido1, Lig4, Ifngr1,
Hspg2, Lgals9, Dsg3, Cebpa, Plaur, Sectm1a, Fbn1, Akap12, Spata2, Enpp2, Dnah5, Chd7, Siglecf, Scn3b, Ifnk, Hyal1, Limk2, Zfp148, Cebpe, Pik3cg, Lyst, Ndst2, Scp2, Mvk, Gpc3,
Lect2, Il17b, Nr1h4, AA467197, Ier3, Spef2, Lepr, Prkar1b, Cd28, Copa, Lpo, Serpinb3a, Plaat3, Aire, Timp1, Zdhhc12, Ccnt1, Slc43a2, Socs2, Gstk1, Polb, Cd300lf, Gadd45a, Lif, Icosl,
Sparc, Tlr2, Ms4a2, Il21r, Lbp, Retnlb, Csf2rb, Rela, P2rx7, Agpat2, Abl1, Il5, Kmt2e, Mmp8, Ighg1, Kif27, Akna, Otud1, Tns2, E2f3, Wdr83, Rhbdf2, Flicr, Fam76b, Klf5,
Clcnka, Lancl1, Nipbl, Arhgap25, Sftpd, Cebpb, Ccl5, Flg, Gatm, Sbsn, Bgn, Pdss2, Tmprss2, Atf3, Il12a, Awat2, Ccl28, Gca, Tubb4b, Il15, Fam13a, Scarf1, Fcgr3, Nsmaf, Nlrc4,
Bccip, Ptpn6, Hps1, Il3, Dmd, Igfbp1, Kl, Met, Bpifa1, Myd88, H2-Ab1, Slc5a2, Mtfmt, Ccr7, Orai1, Fryl, Chrna3, Lao1, Gstt2, Acvr1, Acer1, Tnfaip8l2, Nfat5, Nos2, Ocln,
E2f1, Ebi3, Agt, Tlr4, Mbd2, Mpo, Parg, Hmox1, Grn, Fgfr1, Rnf139, Glis2, Gba1, Arih2, Nr2c2, Usp13, Tktl1, Fmod, Ppara, Cysltr1, Ido2, Il6st, Apcs, Pax6, Ptprk,
Il10rb, Klrc1, Klk5, Ct55, Sgpl1, Fads2, Acan, Sema4a, Rabgef1, Spink7, Cacna2d2, Pon3, Mcemp1, Hic1, Cux1, Gsn, Slc15a4, Sgcg, Ninj2, Cx3cr1, Tpsb2, E2f2, Itgal, C1qtnf4, Mif,
Cd44, Mydgf, Tank, Trim21, Fam210b, Col4a5, Atp7b, Nek8, Bmx, Suv39h1, Fcer1a, Ttc39aos1, Arrb2, Il17a, Sh3bp2, Cxcr2, Chsy1, B2m, Zfp36, Snx10, Bcs1l, Clca1, Tgfb1, Lhcgr, Bcr,
Ttll1, Abraxas2, Fpr2, Il27, Mir149, Rasgrp1, Ankrd2, Mc4r, Sidt2, AW112010, Stx2, Dpp4, Mmd, Dusp22, Aldh18a1, Srxn1, Mir216a, Cysltr2, Rhbdd3, Nos1, Nr5a2, Cd36, Smg1, Gt(ROSA)26Sor, App,
Pxdn, Smad9, Ncoa5, Trap1, Slc19a3, Tia1, Pla2g3, Osmr, Gpx1, Acot11, Fndc4, Ifnar1, Stard7, C4b, Chuk, Kcne3, Ttn, Cuedc2, Fcgr4, Ptger4, Dmbt1, Git2, Grhpr, Ephb6, Cftr
